Pcgf6 (polycomb group ring finger 6) (part 1 of 3)
Mus musculus, TFLink, small- and large-scale evidence

Targets (10246):
1110004F10Rik, 1500011B03Rik, 1600014C23Rik, 1700001O22Rik, 1700010I14Rik, 1700012A03Rik, 1700012B07Rik, 1700018B08Rik, 1700025B11Rik, 1700056E22Rik, 1700064H15Rik, 1700102P08Rik, 1700113H08Rik, 1810010H24Rik, 1810062G17Rik, 2010315B03Rik, 2200002D01Rik, 2210016L21Rik, 2210418O10Rik, 2310033P09Rik, 2310057M21Rik, 2410002F23Rik, 2410137M14Rik, 2610042L04Rik, 2610318N02Rik,
2700049A03Rik, 2810021J22Rik, 3110070M22Rik, 3110082J24Rik, 4833439L19Rik, 4921504E06Rik, 4930404H24Rik, 4930408O17Rik, 4930447C04Rik, 4930469K13Rik, 4930474N05Rik, 4930503L19Rik, 4930519G04Rik, 4930523C07Rik, 4930544D05Rik, 4930550C14Rik, 4930558K02Rik, 4930579F01Rik, 4931422A03Rik, 4933406P04Rik, 4933415A04Rik, 4933427D06Rik, 4933427D14Rik, 4933428G20Rik, 4933430I17Rik,
5730507C01Rik, 5730522E02Rik, 5730596B20Rik, 6330409D20Rik, 6430548M08Rik, 6430550D23Rik, 6820408C15Rik, 8030441M13Rik, 8030474K03Rik, 9030612E09Rik, 9130213A22Rik, 9130230L23Rik, A230052G05Rik, A3galt2, A530084C06Rik, A630001G21Rik, A730049H05Rik, A730061H03Rik, A930002H24Rik, A930004D18Rik, A930033H14Rik, AA474408, Aaas, Aacs, Aagab,
Aak1, Aamdc, Aamp, Aar2, Aard, Aars1, Aass, Aatf, Aatk, Abat, Abca1, Abca14, Abca16, Abca17, Abca2, Abca3, Abca4, Abca5, Abca7, Abca8b, Abcb10, Abcb4, Abcb6, Abcc1, Abcc10,
Abcc2, Abcc3, Abcc4, Abcc5, Abcc9, Abcd1, Abcd2, Abcd4, Abce1, Abcf3, Abcg1, Abcg2, Abcg4, Abhd10, Abhd11, Abhd12, Abhd13, Abhd14a, Abhd14b, Abhd15, Abhd16a, Abhd17b, Abhd18, Abhd2, Abhd3,
Abhd5, Abhd6, Abi2, Abitram, Abl1, Abl2, Ablim1, Ablim2, Ablim3, Abr, Abraxas1, Abtb1, Abtb3, Acaa1a, Acaa1b, Acaa2, Acaca, Acacb, Acad10, Acad12, Acad8, Acad9, Acadl, Acadsb, Acadvl,
Acan, Acap2, Acap3, Acat1, Acat2, Acbd3, Acbd4, Acbd5, Accs, Accsl, Acd, Acer2, Acer3, Ache, Acin1, Ackr1, Ackr3, Ackr4, Aco1, Acot1, Acot11, Acot12, Acot4, Acot5, Acot7,
Acox1, Acox2, Acoxl, Acp3, Acp5, Acr, Acrbp, Acsf2, Acsf3, Acsl1, Acsl3, Acsl6, Acsm3, Acss1, Acss2, Acta1, Actb, Actl6a, Actl6b, Actl7b, Actn1, Actn2, Actn3, Actr1b, Actr2,
Actr3, Actr3b, Actr6, Actrt3, Acvr1b, Acvr2a, Acvrl1, Acyp1, Adad1, Adad2, Adam10, Adam11, Adam12, Adam15, Adam19, Adam2, Adam22, Adam23, Adam3, Adam33, Adam5, Adam8, Adam9, Adamts1, Adamts10,
Adamts13, Adamts15, Adamts16, Adamts17, Adamts18, Adamts19, Adamts2, Adamts3, Adamts5, Adamts6, Adamts7, Adamts8, Adamts9, Adamtsl2, Adamtsl3, Adamtsl5, Adap1, Adar, Adarb1, Adarb2, Adat1, Adck1, Adck2, Adcy1, Adcy3,
Adcy4, Adcy5, Adcy6, Adcy7, Adcy8, Adcy9, Adcyap1r1, Add1, Add3, Adgb, Adgra1, Adgra2, Adgra3, Adgrb1, Adgrb2, Adgrb3, Adgrg2, Adgrg5, Adgrg6, Adgrl1, Adgrl2, Adgrl3, Adgrv1, Adh5, Adipor1,
Adipor2, Adm2, Adnp, Adnp2, Adora1, Adora2b, Adpgk, Adprh, Adprs, Adra1a, Adra1d, Adra2b, Adrb1, Adrb2, Adrb3, Adrm1, Adsl, Adss1, Adtrp, Aebp1, Aebp2, Aen, Afap1, Afap1l1, Afdn,
Aff1, Aff2, Afg1l, Afg2a, Afg3l1, Aftph, Agap1, Agap3, Agbl3, Agbl4, Agbl5, Agfg1, Agfg2, Aggf1, Agk, Agl, Ago1, Ago3, Ago4, Agpat1, Agpat2, Agpat3, Agpat4, Agpat5, Agrn,
Agrp, Agtpbp1, Agtr1a, Agtrap, Ahctf1, Ahcy, Ahcyl1, Ahcyl2, Ahdc1, Ahi1, Ahnak2, Ahrr, AI854703, AI987944, Aicda, Aida, Aifm1, Aifm3, Aig1, Aimp2, Aipl1, Aire, Airim, Ajap1, Ajuba,
AK157302, Ak2, Ak3, Ak4, Ak6, Ak8, Ak9, Akain1, Akap1, Akap10, Akap11, Akap12, Akap13, Akap5, Akap7, Akap8l, Akip1, Akr1b1, Akr1b8, Akr1c12, Akr1c19, Akr7a5, Akt1, Akt1s1, Akt3,
Alad, Alas1, Alcam, Aldh16a1, Aldh18a1, Aldh1a2, Aldh1a3, Aldh1a7, Aldh1l2, Aldh2, Aldh3a2, Aldh4a1, Aldh7a1, Aldh9a1, Aldoa, Aldoart2, Alg1, Alg10, Alg11, Alg3, Alg5, Alg6, Alg8, Alg9, Alk,
Alkal1, Alkal2, Alkbh1, Alkbh3, Alkbh4, Alkbh5, Alkbh6, Alkbh7, Alms1, Alox12, Alox12e, Alox15, Alox5, Aloxe3, Alpk1, Als2, Als2cl, Alx1, Alyref, Alyref2, Ambra1, Amd1, Amdhd2, Amer1, Amer2,
Amer3, Amfr, Amhr2, Amigo1, Amigo2, Ammecr1l, Amn, Amotl2, Ampd2, Ampd3, Amz1, Amz2, Anapc1, Anapc10, Anapc11, Anapc13, Anapc15, Anapc16, Anapc2, Anapc4, Anapc5, Anapc7, Angel2, Angpt2, Angptl4,
Ank, Ank1, Ank2, Ank3, Ankef1, Ankfy1, Ankhd1, Ankib1, Ankle1, Ankle2, Ankmy1, Ankrd10, Ankrd12, Ankrd13a, Ankrd13c, Ankrd16, Ankrd17, Ankrd2, Ankrd24, Ankrd26, Ankrd27, Ankrd28, Ankrd29, Ankrd33b, Ankrd34b,
Ankrd37, Ankrd40, Ankrd42, Ankrd44, Ankrd45, Ankrd46, Ankrd48, Ankrd53, Ankrd54, Ankrd55, Ankrd6, Ankrd60, Ankrd63, Ankrd68, Ankrd9, Anks1b, Anln, Ano1, Ano10, Ano4, Ano5, Ano6, Ano9, Anp32a, Anp32b,
Anp32e, Anpep, Antkmt, Anxa2, Anxa2r2, Anxa3, Anxa4, Anxa5, Anxa6, Anxa7, Anxa8, Aox3, Ap1ar, Ap1b1, Ap1g1, Ap1g2, Ap1m1, Ap1m2, Ap1s1, Ap2b1, Ap2m1, Ap3b1, Ap3m1, Ap3m2, Ap3s2,
Ap4b1, Ap4e1, Ap4m1, Ap5b1, Ap5s1, Ap5z1, Apaf1, Apba1, Apba2, Apba3, Apbb1, Apbb1ip, Apbb2, Apex1, Apex2, Aph1a, Aph1b, Aph1c, Api5, Apip, Aplp2, Apmap, Apobec2, Apobec3, Apobr,
Apoc2, Apoc3, Apod, Apoe, Apoh, Apoo, App, Appbp2, Appl1, Aqp11, Aqp3, Aqp5, Aqp7, Aqp9, Aqr, Ar, Arap1, Arap2, Arb2a, Arc, Areg, Arf1, Arf2, Arf6, Arfgap1,
Arfgap2, Arfgap3, Arfgef1, Arfgef3, Arfip1, Arfip2, Arfrp1, Arglu1, Arhgap1, Arhgap10, Arhgap12, Arhgap17, Arhgap18, Arhgap20, Arhgap21, Arhgap22, Arhgap23, Arhgap26, Arhgap27, Arhgap28, Arhgap29, Arhgap31, Arhgap33, Arhgap35, Arhgap36,
Arhgap4, Arhgap45, Arhgdia, Arhgef1, Arhgef10, Arhgef10l, Arhgef11, Arhgef12, Arhgef15, Arhgef17, Arhgef19, Arhgef2, Arhgef25, Arhgef26, Arhgef28, Arhgef37, Arhgef39, Arhgef4, Arhgef40, Arhgef5, Arhgef7, Arid1a, Arid2, Arid3a, Arid3c,
Arid4a, Arid5a, Arid5b, Arih1, Arih2, Ark2c, Ark2n, Arl1, Arl13b, Arl14ep, Arl16, Arl2, Arl2bp, Arl3, Arl4a, Arl4c, Arl5b, Arl5c, Arl6, Arl6ip4, Arl6ip5, Arl6ip6, Arl8b, Armc1, Armc2,
Armc5, Armc6, Armc7, Armc8, Armc9, Armcx3, Armcx4, Armcx5, Armcx6, Arnt2, Arpc1a, Arpc2, Arpc3, Arpc4, Arpc5, Arpc5l, Arpp21, Arrdc1, Arrdc2, Arrdc4, Arsa, Arsg, Art3, Art5, Artn,
Arvcf, Arx, Asah1, Asap1, Asap2, Asap3, Asb1, Asb15, Asb6, Asb7, Asb8, Ascc1, Ascc3, Ascl2, Ascl4, Ascl5, Asf1b, Asgr2, Ash1l, Asic1, Asic2, Asic4, Asl, Asnsd1, Aspa,
Asph, Asphd1, Asphd2, Aspm, Aspscr1, Asrgl1, Ass1, Aste1, Asxl2, Asxl3, Asz1, Atad1, Atad2, Atad3a, Atad5, Ate1, Atf1, Atf3, Atf4, Atf5, Atf6, Atf7, Atf7ip2, Atg10, Atg101,
Atg12, Atg13, Atg16l2, Atg3, Atg4a, Atg4c, Atg9a, Atg9b, Atic, Atl2, Atl3, Atm, Atn1, Atoh1, Atoh7, Atosa, Atp10a, Atp10d, Atp11a, Atp11b, Atp12a, Atp13a1, Atp13a3, Atp1a1, Atp1b1,
Atp1b2, Atp1b3, Atp23, Atp2a3, Atp2b1, Atp2b2, Atp2b4, Atp2c1, Atp2c2, Atp4a, Atp5f1a, Atp5f1b, Atp5f1c, Atp5f1d, Atp5f1e, Atp5mc1, Atp5mc2, Atp5mc3, Atp5me, Atp5mg, Atp5mj, Atp5mk, Atp5pb, Atp5pf, Atp6ap1,
Atp6ap2, Atp6v0a2, Atp6v0a4, Atp6v0b, Atp6v0c, Atp6v0d1, Atp6v0e, Atp6v0e2, Atp6v1a, Atp6v1c1, Atp6v1c2, Atp6v1d, Atp6v1e1, Atp6v1f, Atp6v1g1, Atp6v1g2, Atp6v1h, Atp7b, Atp8a1, Atp8a2, Atp8b1, Atp8b2, Atp8b5, Atp9b, Atpaf1,
Atpaf2, Atpsckmt, Atraid, Atrip, Atrn, Atrnl1, Atxn1, Atxn2, Atxn3, Atxn7, Atxn7l1, Atxn7l2, Atxn7l3, Atxn7l3b, AU040320, Aunip, Aup1, Aurka, Aurkaip1, Aurkb, Aurkc, Auts2, Aven, Avil, Avpi1,
AW146154, AW554918, Axdnd1, Axin1, Axin2, Azi2, Azin1, Azin2, B3galnt1, B3galnt2, B3galt4, B3galt5, B3galt6, B3gat1, B3gat3, B3glct, B3gnt2, B3gnt3, B3gnt5, B3gnt7, B4galnt1, B4galnt2, B4galnt3, B4galnt4, B4galt1,
B4galt3, B4galt4, B4galt5, B4gat1, B9d1, B9d2, Bace2, Bach2, Bad, Bag1, Bag2, Bag3, Bag4, Bag5, Bahcc1, Bahd1, Baiap2, Baiap2l1, Baiap2l2, Bambi, Banf1, Banp, Bap1, Bard1, Barhl1,
Barhl2, Barx2, Basp1, Batf2, Batf3, Bax, Baz1a, Baz1b, Baz2b, BB014433, Bbc3, Bbof1, Bbs12, Bbs2, Bbs4, Bbs5, Bbs7, Bbx, BC016579, BC024978, BC025920, BC029722, BC030500, BC034090, BC049762,
BC051142, BC106179, Bcam, Bcan, Bcap29, Bcar3, Bcas1, Bcas2, Bcas3, Bcat1, Bccip, Bcdin3d, Bche, Bckdha, Bckdhb, Bcl11a, Bcl11b, Bcl2, Bcl2l11, Bcl3, Bcl6, Bcl6b, Bcl7b, Bcl7c, Bcl9,
Bclaf1, Bclaf3, Bcor, Bcorl1, Bcr, Bcs1l, Bdh1, Bdkrb2, Bdnf, Becn1, Begain, Bend3, Bend4, Bend5, Bend6, Bend7, Best1, Best2, Bet1, Bfar, Bfsp1, Bhlhb9, Bhlhe23, Bhlhe40, Bhlhe41,
Bhmt2, Bicc1, Bicd1, Bicd2, Bicdl1, Bicdl2, Bik, Bin1, Bin2, Bin3, Birc2, Birc3, Birc5, Birc6, Bivm, Blcap, Blm, Blmh, Bloc1s1, Bloc1s2, Bloc1s3, Bloc1s4, Bloc1s5, Bltp1, Bltp3a,
Bmal1, Bmal2, Bmf, Bmi1, Bmp1, Bmp2, Bmp2k, Bmp4, Bmp6, Bmp7, Bmp8a, Bmp8b, Bmper, Bmpr1a, Bmpr1b, Bmpr2, Bms1, Bmyc, Bnc1, Bnc2, Bnip1, Bnip2, Bnip3, Bod1l, Bok,
Bola1, Bola2, Boll, Bop1, Bora, Borcs5, Borcs7, Bpgm, Bpifb4, Bpnt2, Braf, Brap, Brat1, Brca1, Brca2, Brd1, Brd10, Brd2, Brd3, Brd4, Brd7, Brd9, Brdt, Bri3, Brinp1,
Brinp2, Brinp3, Brip1, Brk1, Brme1, Brms1l, Brox, Brpf1, Brpf3, Brsk2, Brwd1, Bsn, Bspry, Bst1, Bst2, Btbd1, Btbd10, Btbd16, Btbd18, Btbd19, Btbd3, Btbd6, Btbd7, Btbd8, Btbd9,
Btc, Btd, Btf3, Btf3l4, Btg2, Btg3, Btla, Btn2a2, Btnl10, Btnl6, Btnl9, Bub1, Bub1b, Bud13, Bud23, Bud31, Bzw1, Bzw2, C1qbp, C1ql2, C1ql3, C1ql4, C1qtnf2, C1rb, C1s1,
C2, C2cd2, C2cd2l, C2cd3, C2cd4a, C2cd4c, C5ar1, C730034F03Rik, C8a, C8g, Ca10, Ca11, Ca14, Ca2, Ca4, Ca6, Ca7, Ca8, Ca9, Cab39l, Cabcoco1, Cabin1, Cables1, Cabp1, Cabp2,
Cabp7, Cabyr, Cachd1, Cacna1a, Cacna1b, Cacna1c, Cacna1d, Cacna1e, Cacna1g, Cacna1h, Cacna1i, Cacna1s, Cacna2d1, Cacna2d2, Cacna2d3, Cacna2d4, Cacnb1, Cacnb2, Cacnb3, Cacnb4, Cacng3, Cacng4, Cacng6, Cacul1, Cad,
Cadm1, Cadm2, Cadm3, Cadm4, Cadps, Cadps2, Cage1, Calb1, Calb2, Calca, Calcb, Calcoco1, Calcoco2, Calcr, Calcrl, Calhm3, Calm1, Calm2, Calm3, Calml4, Calr3, Calr4, Calu, Camk1d, Camk2b,
Camk2d, Camk2g, Camk2n1, Camk2n2, Camk4, Camkk1, Camkmt, Camkv, Caml, Camp, Camsap1, Camsap2, Camta1, Canx, Cap1, Cap2, Capn1, Capn10, Capn12, Capn2, Capn3, Capn7, Caprin2, Caps2, Capstert,
Capza1, Capzb, Card10, Card11, Carinh, Carmil1, Carmil3, Carns1, Cartpt, Casd1, Cask, Caskin1, Caskin2, Casp2, Casp3, Casp7, Casp8, Casp8ap2, Casr, Cast, Castor1, Castor2, Casz1, Catip, Catsper2,
Catsperg1, Catsperg2, Catsperz, Cav1, Cav2, Cavin3, Cbarp, Cbfa2t3, Cblb, Cblif, Cbll1, Cbln1, Cbln2, Cbr1, Cbr2, Cbr3, Cbs, Cbx1, Cbx2, Cbx4, Cbx5, Cbx6, Cbx7, Cby1, Cc2d1a,
Cc2d1b, Ccar1, Ccbe1, Ccdc102a, Ccdc107, Ccdc116, Ccdc117, Ccdc12, Ccdc121rt2, Ccdc126, Ccdc127, Ccdc13, Ccdc134, Ccdc136, Ccdc137, Ccdc141, Ccdc146, Ccdc148, Ccdc149, Ccdc15, Ccdc157, Ccdc158, Ccdc159, Ccdc163, Ccdc167,
Ccdc17, Ccdc170, Ccdc172, Ccdc177, Ccdc18, Ccdc181, Ccdc186, Ccdc188, Ccdc191, Ccdc192, Ccdc198, Ccdc22, Ccdc28a, Ccdc28b, Ccdc3, Ccdc30, Ccdc32, Ccdc33, Ccdc34, Ccdc38, Ccdc39, Ccdc40, Ccdc42, Ccdc43, Ccdc50,
Ccdc57, Ccdc59, Ccdc61, Ccdc62, Ccdc63, Ccdc66, Ccdc69, Ccdc73, Ccdc74a, Ccdc77, Ccdc78, Ccdc82, Ccdc83, Ccdc85a, Ccdc85b, Ccdc85c, Ccdc86, Ccdc87, Ccdc88a, Ccdc88c, Ccdc9, Ccdc90b, Ccdc91, Ccdc92, Ccdc97,
Ccdc9b, Cchcr1, Ccin, Cck, Ccl25, Ccm2l, Ccn1, Ccn2, Ccna1, Ccna2, Ccnb1, Ccnb1ip1, Ccnb3, Ccnc, Ccnd1, Ccnd2, Ccnd3, Ccndbp1, Ccne1, Ccne2, Ccng2, Ccnh, Ccni, Ccnj, Ccnjl,
Ccnl2, Ccno, Ccnq, Ccnt1, Ccny, Ccnyl1, Ccpg1, Ccr10, Ccr2, Ccr9, Ccs, Ccser1, Cct4, Cct5, Cct7, Cct8, Ccz1, Cd109, Cd160, Cd164, Cd164l2, Cd2, Cd200, Cd200l1, Cd22,
Cd244a, Cd248, Cd24a, Cd274, Cd276, Cd2ap, Cd2bp2, Cd302, Cd320, Cd34, Cd37, Cd40, Cd44, Cd46, Cd47, Cd55, Cd55b, Cd59b, Cd63, Cd70, Cd83, Cd86, Cd9, Cd99l2, Cda,
Cdadc1, Cdan1, Cdc123, Cdc14a, Cdc14b, Cdc20, Cdc20b, Cdc23, Cdc25a, Cdc26, Cdc37l1, Cdc40, Cdc42, Cdc42bpa, Cdc42bpb, Cdc42ep3, Cdc42se1, Cdc45, Cdc50a, Cdc6, Cdc7, Cdc73, Cdca2, Cdca5, Cdca7,
Cdca7l, Cdca8, Cdh1, Cdh10, Cdh11, Cdh13, Cdh15, Cdh18, Cdh2, Cdh20, Cdh23, Cdh3, Cdh4, Cdh5, Cdh6, Cdh7, Cdh8, Cdhr1, Cdhr4, Cdip1, Cdipt, Cdiptos, Cdk10, Cdk11b, Cdk12,
Cdk14, Cdk15, Cdk16, Cdk18, Cdk19, Cdk20, Cdk2ap1, Cdk2ap2, Cdk4, Cdk5, Cdk5rap3, Cdk6, Cdk7, Cdk8, Cdk9, Cdkal1, Cdkl1, Cdkl2, Cdkl5, Cdkn1a, Cdkn1c, Cdkn2a, Cdkn2aip, Cdkn2c, Cdkn3,
Cdnf, Cdon, Cdr1, Cdr2, Cds1, Cds2, Cdv3, Cdx1, Cdx2, Cdyl2, Ceacam10, Ceacam9, Cebpa, Cebpd, Cebpg, Cebpz, Cecr2, Cela2a, Celf2, Celf4, Celf5, Celf6, Celsr1, Celsr2, Celsr3,
Cemip, Cenatac, Cenpc1, Cenpf, Cenpk, Cenpl, Cenpo, Cenpp, Cenpq, Cenps, Cenpu, Cenpv, Cenpw, Cenpx, Cep104, Cep112, Cep126, Cep128, Cep131, Cep135, Cep162, Cep164, Cep170, Cep170b, Cep192,
Cep290, Cep295, Cep295nl, Cep350, Cep41, Cep44, Cep57, Cep57l1, Cep63, Cep68, Cep70, Cep76, Cep83, Cep89, Cep95, Cept1, Cercam, Cerk, Cerkl, Cers1, Cers2, Cers3, Cers5, Cers6, Ces2a,
Cetn3, Cetn4, Cfap100, Cfap157, Cfap161, Cfap184, Cfap20, Cfap206, Cfap20dc, Cfap210, Cfap251, Cfap263, Cfap298, Cfap299, Cfap36, Cfap410, Cfap44, Cfap45, Cfap46, Cfap47, Cfap54, Cfap57, Cfap61, Cfap69, Cfap73,
Cfap77, Cfap97, Cflar, Cftr, Cgas, Cggbp1, Cgn, Cgref1, Ch25h, Chac1, Chadl, Chaf1b, Champ1, Chat, Chchd1, Chchd2l2, Chchd3, Chchd4, Chchd7, Chd1, Chd1l, Chd2, Chd3, Chd7, Chd8,
Chd9, Chdh, Chek1, Chek2, Chfr, Chka, Chkb, Chl1, Chmp1b2, Chmp2b, Chmp3, Chmp4b, Chmp4c, Chmp5, Chmp6, Chmp7, Chn1, Chn2, Chordc1, Chp1, Chpf, Chpt1, Chrac1, Chrdl2, Chrm2,
Chrm3, Chrna10, Chrna3, Chrna4, Chrna5, Chrna9, Chrnb3, Chrnb4, Chrne, Chst10, Chst11, Chst12, Chst14, Chst15, Chst2, Chst3, Chst7, Chst8, Chsy1, Chsy3, Chuk, Ciao1, Ciao2a, Ciao2b, Ciao3,
Ciapin1, Ciart, Cib1, Cibar1, Cic, Ciita, Cilk1, Cimap1b, Cimap2, Cimap3, Cinp, Cipc, Cirbp, Cirsr, Cisd1, Cisd2, Cish, Cit, Cited1, Cited2, Cited4, Ciz1, CK137956, Ckap4, Ckap5,
Ckb, Cklf, Clasp1, Clba1, Clca1, Clcc1, Clcf1, Clcn2, Clcn3, Clcn4, Clcn6, Clcn7, Cldn1, Cldn11, Cldn12, Cldn23, Cldn5, Cldn6, Cldn7, Clec10a, Clec4g, Clgn, Clic1, Clic4, Clic5,
Clint1, Clip1, Clip2, Clk1, Clk2, Clk3, Clk4, Clmp, Cln3, Cln5, Cln8, Clns1a, Clock, Clpb, Clpp, Clptm1, Clptm1l, Clspn, Clstn1, Clstn2, Clstn3, Clta, Cltb, Cltc, Clu,
Cluh, Clvs2, Clxn, Cmah, Cmbl, Cmc1, Cmklr1, Cmpk1, Cmpk2, Cmss1, Cmtm1, Cmtm2a, Cmtm8, Cmtr1, Cmtr2, Cmya5, CN725425, Cnbd2, Cnbp, Cndp2, Cnep1r1, Cngb3, Cnih3, Cnih4, Cnksr2,
Cnn2, Cnn3, Cnnm1, Cnnm2, Cnnm3, Cnnm4, Cnot1, Cnot2, Cnot4, Cnot6, Cnot6l, Cnot8, Cnppd1, Cnpy1, Cnpy2, Cnpy3, Cnr1, Cnr2, Cnrip1, Cnst, Cntd1, Cntfr, Cntln, Cntn1, Cntn4,
Cntn5, Cntnap1, Cntnap2, Cntnap3, Cntnap5c, Cntrl, Coa3, Coa4, Coa5, Coa8, Coasy, Cobll1, Coch, Cog1, Cog2, Cog5, Cog6, Cog7, Cog8, Coil, Col11a1, Col12a1, Col13a1, Col14a1, Col15a1,
Col16a1, Col19a1, Col1a1, Col1a2, Col20a1, Col25a1, Col26a1, Col27a1, Col2a1, Col4a1, Col4a2, Col4a3, Col4a4, Col4a5, Col5a1, Col5a3, Col6a1, Col6a4, Col6a6, Col8a1, Col9a2, Col9a3, Colec12, Colgalt1, Commd1,
Commd10, Commd3, Commd4, Commd6, Commd7, Commd9, Comt, Comtd1, Cop1, Copb1, Copb2, Cope, Copg1, Coprs, Cops3, Cops4, Cops5, Cops7a, Cops7b, Cops8, Cops9, Coq10b, Coq2, Coq6, Coq7,
Coq8a, Coq9, Corin, Coro1a, Coro1b, Coro2a, Coro2b, Coro6, Cotl1, Cox10, Cox11, Cox16, Cox17, Cox19, Cox20, Cox4i1, Cox4i2, Cox5a, Cox5b, Cox5b-ps, Cox6a1, Cox6b2, Cox6c, Cox7a2, Cox7c,
Cox8c, Coxfa4l2, Coxfa4l3, Cp, Cpd, Cpe, Cpeb1, Cpeb2, Cpeb3, Cped1, Cplane1, Cplx1, Cplx2, Cplx3, Cpm, Cpne2, Cpne3, Cpne5, Cpne7, Cpne8, Cpox, Cpped1, Cpq, Cpsf1, Cpsf3,
Cpsf4, Cpsf4l, Cpsf6, Cptp, Cpxm1, Cpxm2, Cpz, Cr2, Crabp1, Crabp2, Cracd, Cracdl, Cracr2a, Cracr2b, Cramp1, Crat, Crb2, Crb3, Crbn, Crcp, Creb1, Creb3, Creb3l1, Creb3l2, Crebl2,
Crebrf, Crebzf, Creg1, Creld1, Crem, Crhr1, Crhr2, Crim1, Crip1, Crip2, Crisp2, Crispld2, Crkl, Crlf1, Crlf2, Crlf3, Crls1, Crmp1, Crocc, Crot, Crppa, Crtac1, Crtc1, Crtc3, Crx,
Crxos, Cry1, Cry2, Cryba2, Crybg1, Crybg2, Cryga, Cryl1, Cryz, Cryzl1, Cryzl2, Cs, Csdc2, Csf1, Csf2, Csgalnact1, Csgalnact2, Csk, Csmd1, Csmd2, Csmd3, Csnk1a1, Csnk1g1, Csnk1g3, Csnk2a1,
Csnk2a2, Csnk2b, Cspg4, Cspp1, Csrnp2, Csrnp3, Csrp1, Csrp2, Cst3, Cst5, Cstad, Cstdc2, Ctbp2, Ctbs, Ctc1, Ctcfl, Ctdnep1, Ctdp1, Ctdspl, Ctdspl2, Cth, Cthrc1, Ctnna3, Ctnnb1, Ctnnd2,
Ctns, Ctps1, Ctps2, Cts3, Ctsa, Ctsb, Ctsc, Ctsd, Ctsg, Ctsh, Ctso, Ctsw, Ctu1, Ctu2, Ctxn2, Ctxnd1, Cuedc1, Cuedc2, Cul1, Cul3, Cul4a, Cul4b, Cul5, Cul7, Cul9,
Cuta, Cutal, Cux1, Cux2, Cwc25, Cwc27, Cwf19l2, Cx3cl1, Cxcl1, Cxcl10, Cxcl12, Cxcl14, Cxcl16, Cxcl2, Cxcl3, Cxcl5, Cxxc4, Cxxc5, Cyb561, Cyb561d1, Cyb5b, Cyb5d1, Cyb5d2, Cyb5r2, Cyb5r3,
Cyb5rl, Cyba, Cybc1, Cycs, Cyct, Cyfip1, Cyfip2, Cygb, Cyld, Cyp1b1, Cyp20a1, Cyp21a1, Cyp26a1, Cyp26b1, Cyp26c1, Cyp27a1, Cyp2ab1, Cyp2c23, Cyp2j6, Cyp2r1, Cyp2s1, Cyp39a1, Cyp3a13, Cyp46a1, Cyp4f13,
Cyp4v3, Cyp4x1, Cyp51, Cyp7b1, Cyrib, Cys1, Cysrt1, Cystm1, Cyth1, Cyth3, Czib, D030025P21Rik, D1Pas1, D2hgdh, D330020A13Rik, D3Ertd751e, D430019H16Rik, D430041D05Rik, D5Ertd579e, D630036H23Rik, D630045J12Rik, D7Ertd443e, D930020B18Rik, D930048N14Rik, Daam2,
Dab1, Dab2, Dab2ip, Dach1, Dact2, Dact3, Dag1, Dagla, Daglb, Dalrd3, Dap, Dap3, Dapk1, Dapk2, Dapk3, Dapp1, Dars2, Daw1, Daxx, Dazap1, Dazap2, Dazl, Dbf4, Dbh, Dbi,
Dbil5, Dbn1, Dbndd1, Dbndd2, Dbnl, Dbp, Dbr1, Dbt, Dbx1, Dcaf10, Dcaf11, Dcaf13, Dcaf15, Dcaf17, Dcaf6, Dcaf7, Dcakd, Dcbld1, Dcbld2, Dcc, Dcdc2a, Dcdc2c, Dchs1, Dchs2, Dclk1,
Dclk2, Dclre1a, Dclre1b, Dclre1c, Dcp1a, Dcp2, Dcph1, Dcst1, Dctd, Dctn1, Dctn4, Dctn5, Dctn6, Dctpp1, Dcun1d1, Dcun1d3, Dcun1d4, Dcxr, Ddah1, Ddah2, Ddb1, Ddb2, Ddhd1, Ddhd2, Ddi1,
Ddias, Ddit4l, Ddn, Ddost, Ddr1, Ddrgk1, Ddx1, Ddx10, Ddx11, Ddx17, Ddx19a, Ddx19b, Ddx20, Ddx21, Ddx23, Ddx24, Ddx25, Ddx27, Ddx39a, Ddx39b, Ddx4, Ddx43, Ddx46, Ddx47, Ddx49,
Ddx50, Ddx51, Ddx52, Ddx54, Ddx55, Ddx56, Ddx59, Ddx6, Deaf1, Decr2, Dedd, Dedd2, Def8, Defa24, Degs1, Dek, Dele1, Dennd10, Dennd11, Dennd2a, Dennd2b, Dennd2c, Dennd4a, Dennd4b, Dennd4c,
Dennd5a, Dennd6b, Denr, Depdc1b, Depdc7, Derl1, Derl2, Derl3, Des, Desi2, Dffb, Dgat1, Dgat2, Dgcr2, Dgcr6, Dgka, Dgkb, Dgke, Dgkg, Dgkh, Dgki, Dgkk, Dgkq, Dgkz, Dguok,
Dhcr24, Dhcr7, Dhfr, Dhodh, Dhps, Dhrs13, Dhrs3, Dhrs4, Dhrs7, Dhx16, Dhx30, Dhx32, Dhx33, Dhx34, Dhx35, Dhx36, Dhx37, Dhx40, Dhx8, Diablo, Diaph1, Diaph2, Diaph3, Dicer1, Dido1,
Dio3, Dip2a, Dip2b, Dipk1a, Dipk1c, Dipk2a, Diras1, Diras2, Dis3, Dis3l, Dis3l2, Disc1, Disp1, Disp2, Disp3, Dixdc1, Dkc1, Dkk1, Dkk2, Dlc1, Dld, Dleu7, Dlg1, Dlg2, Dlg4,
Dlg5, Dlgap2, Dlgap3, Dlgap4, Dlgap5, Dlk1, Dlk2, Dll1, Dll3, Dll4, Dlst, Dlx1, Dlx2, Dlx3, Dlx4, Dlx6, Dmac1, Dmac2, Dmac2l, Dmap1, Dmbx1, Dmc1, Dmgdh, Dmkn, Dmpk,
Dmrt1, Dmrt2, Dmrt3, Dmrta2, Dmrtb1, Dmrtc2, Dmtn, Dmxl2, Dna2, Dnaaf1, Dnaaf10, Dnaaf19, Dnaaf6, Dnah1, Dnah10, Dnah14, Dnah17, Dnah3, Dnah7a, Dnah7c, Dnai1, Dnai3, Dnaja1, Dnaja2, Dnaja4,
Dnajb11, Dnajb2, Dnajb3, Dnajb4, Dnajb5, Dnajb6, Dnajb9, Dnajc1, Dnajc11, Dnajc13, Dnajc16, Dnajc2, Dnajc22, Dnajc24, Dnajc27, Dnajc28, Dnajc3, Dnajc30, Dnajc6, Dnajc8, Dnali1, Dnase2a, Dner, Dnhd1, Dnlz,
Dnm1, Dnm2, Dnm3, Dnmbp, Dnmt3a, Dnmt3l, Dnpep, Dnph1, Dnttip1, Dnttip2, Doc2a, Doc2b, Dock1, Dock10, Dock3, Dock5, Dock7, Dock8, Dock9, Dohh, Dok1, Dok2, Dok5, Dok6, Dolk,
Donson, Dop1a, Dpagt1, Dpcd, Dpep1, Dpep3, Dpf1, Dpf3, Dph1, Dph2, Dph3, Dph5, Dph6, Dpm1, Dpm3, Dpp10, Dpp3, Dpp4, Dpp6, Dpp7, Dpp8, Dpp9, Dpy19l1, Dpy19l2, Dpy19l3,
Dpy19l4, Dpy30, Dpyd, Dpysl2, Dpysl3, Dpysl5, Dr1, Dram1, Dram2, Draxin, Drc1, Drc10, Drc11, Drc3, Drc7, Drc8, Drd1, Drd5, Drgx, Drosha, Dscam, Dscc1, Dse, Dsel, Dsg2,
Dsn1, Dsp, Dst, Dstyk, Dtd2, Dtl, Dtnb, Dtwd1, Dtwd2, Dtx1, Dtx3, Dtx3l, Dtx4, Dtymk, Duox2, Duoxa1, Duoxa2, Dus2, Dus4l, Dusp1, Dusp10, Dusp11, Dusp12, Dusp13, Dusp14,
Dusp15, Dusp16, Dusp18, Dusp2, Dusp22, Dusp23, Dusp26, Dusp3, Dusp4, Dusp5, Dusp7, Dusp8, Dusp9, Dut, Dux, Duxf4, Dvl1, Dvl2, Dxo, Dync1i1, Dync1li1, Dync2h1, Dync2i1, Dynll1, Dynll2,
Dynlrb1, Dynlrb2, Dynlt1, Dynlt2b, Dynlt5, Dyrk1a, Dyrk1b, Dyrk2, Dyrk3, Dysf, Dzank1, Dzip1, Dzip1l, Dzip3, E030030I06Rik, E130114P18Rik, E130116L18Rik, E2f1, E2f2, E2f3, E2f5, E2f6, E2f7, E2f8, E330034G19Rik,
E4f1, Eaf1, Eaf2, Eapp, Ears2, Ebf1, Ebf2, Ebf3, Ebf4, Ebna1bp2, Ebp, Ecd, Ece1, Ece2, Ecel1, Ech1, Echdc2, Echs1, Eci1, Eci2, Eci3, Ecpas, Ecrg4, Ecsit, Ect2,
Ect2l, Eda, Edar, Edaradd, Eddm13, Edem1, Edem3, Edf1, Edil3, Edn1, Ednra, Ednrb, Edrf1, Eef1a1, Eef1a2, Eef1akmt2, Eef1akmt3, Eef1akmt4, Eef1d, Eef1g, Eef2, Eef2k, Eef2kmt, Eefsec, Eeig1,
Eeig2, Eepd1, Efcab11, Efcab3, Efcab6, Efcab9, Efcc1, Efemp1, Efhc1, Efhd1, Efhd2, Efna1, Efna3, Efna5, Efnb1, Efnb2, Efr3a, Eftud2, Egf, Egfem1, Egfl7, Egflam, Egfr, Egln1, Egr1,
Egr2, Egr3, Egr4, Ehbp1l1, Ehd1, Ehd2, Ehd3, Ehd4, Ehf, Ehhadh, Ehmt2, Eid1, Eid2b, Eif1, Eif1ad, Eif1ad7, Eif1b, Eif2ak1, Eif2ak2, Eif2ak3, Eif2ak4, Eif2b1, Eif2b3, Eif2b5, Eif2s1,
Eif2s2, Eif3a, Eif3b, Eif3d, Eif3e, Eif3g, Eif3k, Eif3l, Eif4a1, Eif4a2, Eif4a3, Eif4e, Eif4e1b, Eif4e3, Eif4ebp2, Eif4enif1, Eif4g1, Eif4g3, Eif4h, Eif5, Eif5a, Eif5a2, Eif5b, Eif6, Elac2,
Elapor1, Elavl1, Elavl2, Elavl4, Elf2, Elf4, Elf5, Elfn1, Elfn2, Elk3, Elk4, Elmo1, Elmo2, Elmod2, Elmod3, Eln, Elob, Elobl, Eloc, Elof1, Elovl2, Elovl3, Elovl4, Elovl5, Elovl6,
Elovl7, Elp1, Elp2, Elp5, Elp6, Emc1, Emc10, Emc3, Emc6, Emc8, Emc9, Eme1, Emg1, Emid1, Emilin2, Emilin3, Eml4, Eml6, Emsy, Emx2, En1, En2, Enah, Enc1, Endov,
Engase, Enkd1, Enkur, Eno2, Eno3, Eno4, Enoph1, Enox1, Enpp1, Enpp2, Enpp4, Enpp5, Entpd1, Entpd5, Entpd6, Entpd7, Entr1, Entrep2, Entrep3, Eomes, Epb41, Epb41l1, Epb41l3, Epb41l4a, Epb41l4b,
Epb41l5, Epc1, Epcam, Epdr1, Epg5, Epha10, Epha3, Epha4, Epha5, Epha6, Epha7, Epha8, Ephb2, Ephb4, Ephb6, Ephx1, Ephx3, Ephx4, Epm2a, Epm2aip1, Epn1, Epo, Epop, Eprs1, Eps15,
Eps15l1, Eps8l1, Eps8l2, Erap1, Erbb2, Erbb3, Erbb4, Erbin, Erc2, Ercc2, Ercc4, Ercc5, Ercc6, Ercc6l2, Ercc8, Ereg, Erfe, Erg, Ergic1, Ergic3, Eri1, Eri2, Erich1, Erich2, Erich5,
Erlin1, Erlin2, Ermp1, Ern1, Ero1b, Errfi1, Esam, Esco1, Esf1, Esp8, Espl1, Espn, Esr1, Esr2, Esrp2, Esrra, Esrrb, Esrrg, Esx1, Esyt1, Etf1, Etfa, Etfb, Etfbkmt, Etfdh,
Ethe1, Etl4, Etnk1, Etnk2, Ets1, Ets2, Etv2, Etv3, Etv4, Etv5, Etv6, Eva1a, Eva1b, Eva1c, Evc, Evc2, Evi5, Evi5l, Evl, Evx1, Evx2, Ewsr1, Exd1, Exd2, Exo1,
Exo5, Exoc2, Exoc3, Exoc6b, Exoc7, Exoc8, Exog, Exosc1, Exosc2, Exosc3, Exosc4, Exosc5, Exosc7, Exosc8, Exosc9, Exph5, Ext1, Ext2, Extl1, Extl2, Extl3, Eya1, Eya3, Eya4, Ezh1,
Ezh2, Ezr, F11, F11r, F2r, F2rl2, F3, Fa2h, Faah, Faap20, Fabp3, Fabp5, Fabp6, Fadd, Fads1, Fads2, Fads3, Fads6, Faf1, Fahd1, Fahd2a, Faim, Fam110b, Fam111a, Fam114a1,
Fam114a2, Fam117b, Fam120a, Fam124a, Fam131a, Fam131b, Fam133b, Fam135a, Fam135b, Fam13a, Fam13b, Fam13c, Fam149b, Fam151b, Fam161a, Fam162a, Fam163a, Fam163b, Fam167a, Fam169b, Fam171a1, Fam171a2, Fam171b, Fam174b, Fam178b,
Fam184a, Fam184b, Fam187b, Fam193a, Fam204a, Fam20a, Fam20b, Fam20c, Fam216a, Fam217b, Fam219a, Fam220a, Fam221a, Fam221b, Fam222a, Fam227a, Fam227b, Fam228a, Fam228b, Fam229a, Fam229b, Fam234a, Fam234b, Fam241b, Fam25a,
Fam3a, Fam3c, Fam43a, Fam50a, Fam53b, Fam72a, Fam76b, Fam78a, Fam78b, Fam81a, Fam89a, Fam8a1, Fam90a1b, Fam91a1, Fam98a, Fam98b, Fam98c, Fan1, Fanca, Fancc, Fancd2, Fancf, Fanci, Fancl, Far1,
Far2, Farp1, Farp2, Fars2, Fasn, Fastkd2, Fastkd3, Fastkd5, Fat1, Fat4, Faxc, Fbf1, Fbh1, Fblim1, Fbln1, Fbln2, Fbln7, Fbn1, Fbn2, Fbp2, Fbrsl1, Fbxl12, Fbxl14, Fbxl16, Fbxl17,
Fbxl2, Fbxl3, Fbxl4, Fbxl5, Fbxl6, Fbxl7, Fbxl8, Fbxo15, Fbxo17, Fbxo21, Fbxo22, Fbxo25, Fbxo27, Fbxo3, Fbxo30, Fbxo32, Fbxo33, Fbxo34, Fbxo36, Fbxo38, Fbxo39, Fbxo41, Fbxo44, Fbxo46, Fbxo48,
Fbxo5, Fbxo6, Fbxo7, Fbxo8, Fbxo9, Fbxw11, Fbxw17, Fbxw2, Fbxw21, Fbxw4, Fbxw7, Fbxw8, Fbxw9, Fcgbp, Fcgr3, Fcho1, Fchsd2, Fcmr, Fdft1, Fdps, Fdx2, Fdxacb1, Fem1a, Fem1al, Fem1b,
Fen1, Ferd3l, Fermt1, Fermt2, Ferry3, Fetub, Fev, Fez1, Fezf2, Ffar2, Ffar3, Ffar4, Fgd2, Fgd3, Fgd4, Fgd5, Fgd6, Fgf1, Fgf10, Fgf11, Fgf12, Fgf13, Fgf15, Fgf16, Fgf18,
Fgf20, Fgf21, Fgf3, Fgf4, Fgf5, Fgf9, Fgfr1, Fgfr2, Fgfr3, Fgfrl1, Fggy, Fgr, Fh1, Fhdc1, Fhip2a, Fhit, Fhl2, Fhod1, Fhod3, Fibcd1, Fibp, Ficd, Fig4, Figla, Fign,
Fignl1, Filip1l, Fip1l1, Fis1, Fitm2, Fkbp10, Fkbp1a, Fkbp5, Fkbp6, Flad1, Flcn, Fli1, Flii, Flnc, Flot1, Flrt2, Flrt3, Flt1, Flt3, Flt3l, Flt4, Flvcr1, Flvcr2, Flywch1, Flywch2,
Fmc1, Fmn1, Fmn2, Fmnl1, Fmnl2, Fmnl3, Fmr1, Fn1, Fn3krp, Fnbp1, Fndc1, Fndc10, Fndc11, Fndc3a, Fndc3b, Fndc3c1, Fndc4, Fndc5, Fnip2, Fnta, Focad, Folh1, Folr1, Fos, Fosl1,
Fosl2, Foxa2, Foxb1, Foxb2, Foxc1, Foxc2, Foxd1, Foxd2, Foxf1, Foxf2, Foxg1, Foxh1, Foxi3, Foxj2, Foxj3, Foxk1, Foxk2, Foxl2, Foxl3, Foxm1, Foxn2, Foxn3, Foxn4, Foxo1, Foxo3,
Foxo4, Foxo6, Foxp1, Foxp2, Foxp3, Foxp4, Foxq1, Foxr1, Foxred2, Fpgs, Fpgt, Fra10ac1, Fras1, Frat1, Frat2, Frem2, Frg1, Frg2f1, Frmd3, Frmd4a, Frmd4b, Frmd5, Frmd6, Frmd8, Frmpd1,
Frrs1, Frs2, Frs3, Fry, Fryl, Frzb, Fscn1, Fsd1, Fsd1l, Fsip1, Fsip2, Fst, Fstl1, Fstl4, Fstl5, Fth1, Ftmt, Fto, Fubp1, Fubp3, Fuca1, Fuca2, Fuom, Furin, Fus,
Fut1, Fut10, Fut2b, Fut8, Fut9, Fuz, Fv1, Fxr1, Fxr2, Fxyd5, Fxyd7, Fyb1, Fyn, Fyttd1, Fzd1, Fzd10, Fzd3, Fzd4, Fzd6, Fzd8, Fzd9, G0s2, G2e3, G3bp1, G3bp2,
G430095P16Rik, G6pc3, Gaa, Gab2, Gabarap, Gabbr1, Gabbr2, Gabpa, Gabpb2, Gabra1, Gabra2, Gabra4, Gabra5, Gabrb1, Gabrb2, Gabrb3, Gabrd, Gabrq, Gad1, Gad2, Gadd45b, Gadd45g, Gak, Gal, Gal3st1,
Gale, Galnt1, Galnt10, Galnt11, Galnt13, Galnt14, Galnt16, Galnt17, Galnt18, Galnt2, Galnt3, Galnt4, Galnt6, Galnt7, Galnt9, Galr1, Galr2, Galr3, Galt, Gamt, Gan, Gap43, Gapdh, Gar1, Garem1,
Garem2, Garin3, Garin5a, Garnl3, Garre1, Gars1, Gart, Gas1, Gas2, Gas2l1, Gas2l3, Gas6, Gas7, Gata2, Gata3, Gata3os, Gata3un, Gata4, Gata5, Gata6, Gatad2a, Gatb, Gatc, Gatm, Gba1,
Gba2, Gbp2, Gbp7, Gbx1, Gbx2, Gca, Gcat, Gcc1, Gcc2, Gcfc2, Gcgr, Gchfr, Gck, Gclm, Gcn1, Gcnt1, Gcnt2, Gcnt4, Gcsh, Gdap1l1, Gdap2, Gde1, Gdf1, Gdf10, Gdf11,
Gdf6, Gdf9, Gdi2, Gdnf, Gdpd1, Gdpd2, Gdpd4, Gdpd5, Gdpgp1, Gem, Gemin2, Gemin4, Gemin7, Gen1, Get1, Gfap, Gfm1, Gfod1, Gfod2, Gfpt1, Gfpt2, Gfra1, Gfra2, Gfra3, Gfra4,
Gfus, Gga1, Gga2, Ggact, Ggct, Ggh, Ggnbp1, Ggt1, Ggt6, Ggt7, Ggta1, Ghr, Ghrh, Ghsr, Gid4, Gid8, Gigyf2, Gimap9, Gin1, Ginm1, Gins1, Gins3, Gins4, Gipc2, Gipc3,
Git2, Gja3, Gjb2, Gjb3, Gjb5, Gjb6, Gjc1, Gjd2, Gjd4, Gk5, Gkap1, Gla, Glb1, Glcci1, Glce, Gldc, Gldn, Gle1, Glg1, Gli1, Gli2, Gli3, Glipr2, Glis2, Glis3,
Glod4, Glp1r, Glra1, Glra3, Glrb, Glrx2, Glrx3, Glrx5, Gls, Gls2, Glt28d2, Gltp, Gltpd2, Glul, Glyr1, Gm10190, Gm10300, Gm10308, Gm10337, Gm10382, Gm10406, Gm10447, Gm10549, Gm10644, Gm10645
